Organism: Mus musculus
Source: TargetScan Mouse
Method: predicted from conserved seed matches in 3' UTRs; 8mer sites are usually the strongest, then 7mer-m8 and 7mer-A1

Predicted targets whose best site is 7mer-1a (171):
Edar, Dock9, Gxylt1, Rbm26, Eif4g2, Vav3, Fbxo42, Efnb1, Fam110b, Secisbp2l, Dynlt1c, Reep1, H2az1, Cdkn1a, Dop1a, Cdc14a, Fbxl17, Srcin1, Rab21, Apc, Wtap, Ankrd13c, Bhlhe41, Eml4, Eif4e3,
Cntnap5b, Nav2, Atad1, Mospd2, Elavl2, Col4a3, Zeb2, Usf3, Arglu1, Arid5b, Ptbp2, Sox6, Ptprg, Cnot9, Srebf1, Hp1bp3, Chtf8, Rab5c, Slc30a1, Eya4, Amfr, Jade1, Sh3rf1, Nova1, Fzd4,
Cdc6, Ranbp9, Usp53, Ntrk3, Kdm7a, Kpna3, Vcpip1, Snx2, Ybx1, Ikzf2, Tmbim6, Eif3j1, Ppp3ca, Fam91a1, Otp, Sos2, Rnf152, Macroh2a1, Meis1, Rab11a, Zfp804a, Lrrtm1, Tacc2, Colq, Phf21b,
Ankrd40, Cemip2, Gtf2a1, Micos10, Mapk6, Nudt2, Foxp2, Celf2, Rims1, Klf7, Stc1, Dele1, Hnrnpa2b1, Strbp, Slc41a1, Dyrk2, Vkorc1l1, Ddx1, Farp1, Dpysl2, Scrn1, Ago3, Kcnn3, Usp24, Ptpdc1,
Tesk2, Rfx7, Bcl11b, Lcor, Epha5, Top1, Fndc3a, Glyr1, Fzd8, Tcf12, Map3k2, Lin28b, Slc24a2, Kcnq5, Tle4, Macir, Anks1b, Atf2, Cdh2, Il1rapl1, Dgkg, Shisa6, Ubn2, Fyn, Pgap1,
Rnf145, Dcaf12, Myh10, Elavl4, Cmip, Pogz, Eef1a1, Ptpn4, Hnrnpc, Dynlt1a, Eif4a2, Tpp2, Snrk, Gpbp1, Ube2v2, Ctnnal1, Ppp3cb, Arrdc3, Gata4, Arhgap23, Ebf1, Six1, Dynlt1f, Crp, Bcl7a,
Scn2b, Nhs, Shisa3, Asb7, Satb1, Hoxd10, Foxg1, Fnip1, Hic2, Mycbp, Pcdh7, Eea1, Rybp, Mmp16, Arid2, Ccdc71l, Osbpl1a, Lrp6, Tbc1d22b, Pacs2, Zswim6

Predicted targets whose best site is 7mer-m8 (4):
- Qki (quaking, KH domain containing RNA binding)
- Sp3 (trans-acting transcription factor 3)
- Sp9 (trans-acting transcription factor 9)
- Ptpn6 (protein tyrosine phosphatase, non-receptor type 6)

Predicted targets whose best site is 8mer (11):
Cdk14, Chd9, Csnk2a2, Errfi1, Ets1, Hoxd3, Med13, Mier3, Mob4, Mtf2, Nlk

microRNA family: miR-208-3p
